# SG_7 iModulon

Organism: Methylotuvimicrobium buryatense 5GB1
Source: iModulonDB, dataset modulome
Method: independent component analysis of an RNA expression compendium
Expression variance explained: 0.32%

Member genes:
- EQU24_RS01305: IS66 family transposase [Replication, recombination and repair]

Category: Uncharacterized
